microRNA set: positive regulation of cellular component biogenesis (GO:0044089)
Species: Mus musculus
Database: miEAA, GO Annotations indirect mature

microRNAs (2):
- mmu-miR-758-3p
- mmu-miR-24-3p
